# Nfatc2 (nuclear factor of activated T cells, cytoplasmic, calcineurin dependent 2)

Organism: Mus musculus
Source: TFLink, small- and large-scale evidence

Targets (954):
1810024B03Rik, 2310034G01Rik, 2410002F23Rik, 4930550C14Rik, 4933430I17Rik, 9430069I07Rik, 9930022D16Rik, Aak1, Abcc1, Abcc2, Abi1, Abl2, Abr, Acod1, Acp5, Actg2, Actr6, Acvr1b, Adamts6, Adcy7, Adi1, Adipor2, Adora3, Aff1, Agbl3,
Agpat4, Agtpbp1, Ahcyl2, AI987944, Aig1, Aim2, Aip, Akap13, Akr1b1, Aldh3b1, Aldoa, Alg9, Alkbh4, Ampd2, Amz2, Anapc1, Angptl2, Ankhd1, Anp32a, Anxa11, Ap3d1, Ap4m1, Ap5m1, Apobr, Apoe,
Arhgap1, Arhgap18, Arhgap19, Arhgap22, Arhgap39, Arhgap4, Arhgap9, Arih2, Arl1, Arl5b, Arl8b, Arrb1, Asf1a, Aste1, Atf4, Atf6, Atg16l1, Atg7, Atp5pb, Atp6v0a2, Atp6v0b, Atp6v1a, Atp6v1g2, Atp8b4, Atpsckmt,
B230217C12Rik, Bace1, Banp, Batf2, BC051142, Bcl10, Bcl2a1a, Bcl2a1c, Bcl2a1d, Bcl7b, Birc5, Bivm, Bmf, Bnip2, Brat1, Brd2, Brd7, Brip1, Btbd6, C3ar1, C5ar1, Calhm2, Camkmt, Capn5, Carmil1,
Casc3, Cass4, Cast, Catip, Ccdc18, Ccdc38, Ccdc50, Ccdc51, Ccdc9, Ccl12, Ccl2, Ccl3, Ccl4, Ccl6, Ccl7, Ccna2, Ccr1, Ccr3, Ccr9, Cct5, Cd200r1, Cd300ld, Cd33, Cd53, Cd74,
Cd82, Cdc123, Cdc14a, Cdc20, Cdc20b, Cdc25c, Cdca2, Cdh23, Cdin1, Cdk2ap1, Cdk5, Cdk5rap2, Cdkl3, Cdkn2d, Cds1, Celf5, Cenpn, Cenpp, Cep250, Cep44, Cerk, Cfap126, Cfap210, Cfap45, Chd2,
Chd6, Chit1, Chp1, Chrnb1, Chst11, Ciart, Cideb, Cisd3, Cish, Clcn4, Clcn7, Clec4a1, Clec4b1, Clec4e, Clk1, Cln3, Cltc, Cmc2, Cmpk1, Cnih1, Cnot11, Cnot12, Cnrip1, Col15a1, Copa,
Cope, Cops3, Coro7, Cox18, Cox5a, Cox7a1, Cpeb2, Cpeb4, Cpt1a, Crb3, Creg2, Crem, Cryl1, Csf2, Csgalnact2, Cst3, Cst7, Csta2, Csta3, Cstdc4, Cstf2t, Cstf3, Ctdsp1, Ctns, Ctsa,
Ctsc, Ctsl, Ctsz, Ctu1, Cx3cr1, Cxcl2, Cxcl9, Cyb561, Cybc1, Cyp4v3, Cystm1, D930020B18Rik, Dapp1, Dbi, Dcaf11, Dcstamp, Dctn6, Ddx3x, Ddx41, Ddx49, Dedd, Dennd4a, Denr, Depdc5, Dglucy,
Dhrs9, Dhx16, Dhx34, Dixdc1, Dnaaf8, Dnah1, Dnah6, Dnai3, Dnajb12, Dnttip2, Dock10, Dock11, Dok3, Dpep2, Dpf2, Dph3, Dstn, Dusp13, Dusp14, Dusp16, Dusp18, Dusp6, Dynlt3, Dynlt4, E2f8,
Eaf1, Eea1, Eef1g, Eepd1, Egr2, Egr3, Ehd1, Ehd4, Eif3d, Eif4b, Elmod2, Elovl1, Emc10, Emp1, Engase, Enkur, Eno4, Eogt, Ermap, Esyt3, Evi2a, Evi2b, Exoc5, Ezh2, Fam107b,
Fam110a, Fam171a2, Fam3c, Fam53c, Fam98a, Farsb, Fastkd5, Fbl, Fblim1, Fbxl19, Fbxo24, Fbxo28, Fbxo48, Fbxo8, Fbxw4, Fbxw8, Fcgr1, Fchsd1, Fcrl1, Ffar2, Fgr, Fhdc1, Fmnl1, Fnip1, Fos,
Frmd4b, Fscn1, Ftl1, Ftl1-ps1, Fundc1, Furin, Fxyd5, Gab3, Galm, Gapt, Garin5a, Gask1b, Gch1, Get3, Gfap, Gfm2, Gga1, Ggt6, Gigyf2, Gimap5, Gimap6, Gimap9, Glg1, Glrx, Gls,
Gm16181, Gm17324, Gm20390, Gm20441, Gm29609, Gm49342, Gna13, Gne, Gon4l, Gosr2, Got2, Gphn, Gpr160, Gpr171, Gpr18, Gpr35, Gpr68, Gpr82, Gripap1, Grk3, Grn, Gstcd, Gstt3, Gtf2e2, Gtf3c2,
Gtpbp8, H1f8, H2-Ab1, H2-D1, H2-Eb1, H3c1, H4c1, Hacd4, Hace1, Hat1, Havcr2, Hcfc1, Hcls1, Hcst, Hdhd2, Heatr5a, Hexim2, Hfe, Hikeshi, Hint1, Hk1, Hk2, Hmgb1, Hmgxb4, Hmmr,
Hnrnpc, Hnrnpl, Hnrnpll, Hps6, Hsd17b11, Hsdl2, Hspa5, Hspa9, Hyal3, Hyls1, Icos, Ier3, Ier3ip1, Ifng, Ifnk, Ift22, Ift38, Ift57, Igsf9, Ikzf2, Il10, Il12b, Il13, Il17d, Il18rap,
Il1b, Il1r2, Il2, Il21, Il23a, Il2ra, Il31, Il4, Il7r, Il9, Ilf2, Ilf3, Inhba, Ino80, Inpp5a, Inpp5b, Ints14, Ints4, Ipcef1, Iqch, Irag2, Irak2, Irf5, Iscu, Isg20,
Isy1, Isyna1, Itga4, Itgb5, Itpkb, Itprip, Jak3, Jaml, Kat2b, Kbtbd7, Kctd12, Kdm2b, Kdm3a, Kdm3b, Kif5c, Klhl20, Laptm5, Larp4, Lasp1, Lbh, Lcp2, Leprot, Lgi4, Lilrb4a, Lilrb4b,
Litaf, Llgl1, Lmbrd1, Lmna, Lratd2, Lrch1, Lrch4, Lrif1, Lrp10, Lrrc28, Lrrc51, Lrrc66, Lrrc8c, Lrrc8d, Lrrfip2, Lsr, Ltc4s, Ly96, Lyrm1, Map3k8, Marchf6, Marveld1, Maskbp3, Mcat, Mcm7,
Mdm4, Meaf6, Mef2a, Mef2c, Mettl13, Mettl6, Mfsd12, Mfsd6, Mgat1, Mgat4a, Mid1, Mideas, Milr1, Mink1, Mlec, Mmgt1, Mob1a, Mob3b, Mon1a, Morc2a, Mospd3, Mphosph9, Mplkip, Mras, Mrpl11,
Mrpl13, Mrps12, Mrps18a, Mrtfb, Mst1, Mst1r, Mta2, Mtbp, Mtch1, Mtdh, Mtmr9, Mtpn, Myg1, Myo18a, Myo1c, Myo1d, Myo9a, Mypop, Mzt2, Naa35, Nab2, Nadk, Naglu, Nap1l2, Napa,
Nat8f4, Nbas, Ncapg, Nck1, Ndufs4, Ndufs8, Necap1, Neil1, Nek11, Nek8, Nelfa, Nemp2, Nf2, Nfatc1, Nfkb1, Nfkb2, Nfkbib, Nfkbid, Nfkbie, Nfkbil1, Nfxl1, Nfya, Nhlrc1, Niban2, Nit1,
Nkg7, Nlk, Nlrp1b, Nlrp3, Nlrx1, Nme1, Nnt, Noazfp, Nol4l, Nol8, Nos2, Notch1, Npepps, Nr1h2, Nr4a1, Nr4a2, Nr6a1, Nsa2, Nsmaf, Nsun4, Nsun6, Nucb1, Nudcd2, Nudt13, Nudt16,
Nupr1, Nutf2, Oard1, Oas1a, Oas1b, Oas1c, Oasl2, Ocm, Odad3, Odad4, Oplah, Optn, Or10aa1, Or10g1b, Or4c15b, Or4c3, Orai3, Orc5, Otos, Otx1, Oxsm, P2ry10b, P2ry14, P4hb, Pacsin3,
Paics, Pank2, Pard3, Parp11, Parp8, Parvb, Pcna, Pde8a, Pdlim2, Pdzd7, Pecam1, Pef1, Per1, Pes1, Pfdn2, Pfkp, Pgap6, Pgghg, Phb1, Pheta2, Phf11b, Phf8, Phospho2, Picalm, Pigo,
Pigv, Pik3ca, Pik3r6, Pilrb2, Pithd1, Pitpnm2, Pla1a, Plec, Plek, Plekha4, Plod3, Plscr1, Pmaip1, Pnp, Pnpo, Poglut2, Pole3, Polg, Polg2, Poli, Polr1g, Polr2a, Polr2m, Polr3c, Pomt1,
Pop4, Pot1b, Pou2f2, Ppat, Ppfia3, Ppih, Ppm1d, Ppp1r11, Ppp1r12b, Ppp1r13l, Ppp1r15b, Ppp1r37, Ppp3r1, Prkag2, Prkar1b, Prkcd, Prrc2a, Prrg4, Prss2, Psmd11, Psme3, Ptch1, Ptk2, Ptms, Ptpn22,
Pttg1ip, Ptx3, Pvr, Pwwp3a, Pygb, Pzp2, Qtgal, Rab11b, Rab11fip3, Rab29, Rab2b, Rab40c, Rab43, Rab5c, Rab8b, Rabgef1, Rad9b, Rai14, Ralgds, Rara, Rars1, Rbks, Rbm39, Rbm5, Rbm6,
Rcan1, Rcbtb2, Rcc1l, Reep3, Rela, Rfwd3, Rheb, Rhoh, Rilpl2, Rin2, Rin3, Ripk2, Ripor1, Rit1, Rmnd5b, Rmp64, Rnd2, Rnf123, Rnf214, Rnpep, Rpl11, Rpl29, Rpl36a, Rps17, Rps29,
Rps6kb1, Rtn4, Rufy4, Rwdd2a, Rwdd2b, S100a4, S100a5, S100pbp, Sap30, Sars2, Saysd1, Sbds, Scgb1a1, Scimp, Scn1b, Scrt2, Sdf4, Sec14l1, Sec22b, Selenok, Selenot, Sema4d, Senp1, Serpinb12, Sesn2,
Sestd1, Setd1b, Sgk1, Sgsm3, Sh2b3, Sh3bp5, Sh3bp5l, Shisa5, Shisal2b, Shpk, Siglec5, Sirt2, Skp1, Sla, Slamf6, Slamf7, Slamf9, Slc11a1, Slc16a13, Slc17a5, Slc1a5, Slc22a21, Slc25a15, Slc25a38, Slc25a39,
Slc26a6, Slc2a6, Slc31a2, Slc33a1, Slc3a2, Slc41a1, Slc4a1ap, Slc4a2, Slc66a3, Slc71a2, Slc7a11, Slc9a8, Slco3a1, Slfn8, Slx4, Smdt1, Smim14, Smim7, Snrnp200, Snrnp35, Snw1, Snx33, Socs1, Socs3, Socs5,
Sorbs1, Sp1, Spag1, Spag9, Spcs3, Spef1l, Spef2, Spred2, Spz1, Srebf2, Srp68, Srr, Ssc5d, Ssh2, Stard13, Stfa2, Stfa2l1, Stfa3, Styk1, Sucnr1, Sugct, Sugp2, Sult2b1, Sumo3, Supt7l,
Susd1, Synj1, Synpo, Sypl1, Tafa3, Tagap, Tapbp, Tasl2, Tax1bp1, Tbc1d10b, Tbc1d25, Tbce, Tbxas1, Tcf12, Tcf3, Tdrd5, Tec, Tex30, Tgif1, Thap11, Thnsl1, Thoc1, Thrap3, Tia1, Tiam1,
Tlcd1, Tlr3, Tm6sf1, Tm9sf4, Tmcc3, Tmem109, Tmem116, Tmem119, Tmem128, Tmem160, Tmem167, Tmem229b, Tmem79, Tmigd3, Tnf, Tnfaip2, Tnfaip3, Tnfsf14, Tnfsf8, Tnip3, Tnrc18, Tns1, Tox4, Tpm3, Traj33,
Traj46, Traj47, Trdmt1, Trem1, Trim12a, Trim30b, Trim45, Trp53rkb, Trps1, Tsga10, Tspan18, Tspan8, Ttc39b, Ttll1, Ttll11, Ttll4, Tubgcp4, Tvp23a, Txlnb, Txnl1, U2af2, Uba3, Ubald2, Ubash3b, Ube2b,
Ube2t, Ube2v1, Ubl3, Ubn2, Ubox5, Ufsp2, Uhmk1, Unc13d, Ush1c, Usp39, Uspl1, Vav3, Vcan, Vma21, Vmn1r4, Vps13b, Vps25, Vps28, Vps29, Vps4a, Wdr36, Wdr77, Wipf1, Wsb2, Xdh,
Xpot, Xrcc4, Yars1, Yif1b, Ypel3, Zc3h3, Zc3h7a, Zc3hav1, Zdhhc17, Zeb2, Zfhx2, Zfp110, Zfp386, Zfp444, Zfp560, Zfp574, Zfp639, Zfp672, Zfp809, Zfp91, Zfp94, Zfp954, Zkscan1, Zmat3, Zmym1,
Zmynd8, Znhit1, Zswim4, Zwint
